Organism: Dictyostelium discoideum
Source: Gene Ontology annotations
Aspect: biological process
Evidence codes: IMP mutant phenotype

Genes annotated directly (2):
- paxB (hypothetical protein): acts upstream of or within, IMP PMID:21531871
- pldB (phospholipase D1): acts upstream of or within, IMP PMID:21531871

GO term: positive regulation of exocytosis
Any process that activates or increases the frequency, rate or extent of exocytosis.
Identifier: GO:0045921
Synonyms: up regulation of exocytosis; up-regulation of exocytosis; upregulation of exocytosis
Parent terms: is a regulation of exocytosis; is a positive regulation of secretion by cell
Regulates: positively regulates exocytosis
